# regulation of synapse organization

Organism: Homo sapiens
Source: SynGO

Annotated genes (29):
- AGRN (agrin): PMID 19524020 (cultneuron, wffluo, rnai)
- APOE (apolipoprotein E): PMID 27683909 (intacttissue, generic, generic, knockout)
- ARF4 (ARF GTPase 4): PMID 23050017 (intacttissue, cultneuron, confocal, patchclamp, knockout, rnai)
- CAMK1 (calcium/calmodulin dependent protein kinase I): PMID 18184567 (cultneuron, cellfree, wb, rnai, overexpression, antibody)
- CDH8 (cadherin 8): PMID 25126785 (intacttissue, confocal, patchclamp, optical, knockout)
- CNTNAP4 (contactin associated protein family member 4): PMID 24870235 (intacttissue, em, generic, knockout)
- CSNK2B (casein kinase 2 beta): PMID 24395637 (intacttissue, confocal, knockout, rnai)
- CTTNBP2 (cortactin binding protein 2): PMID 22262902 (cultneuron, confocal, frap, patchclamp, ip, rnai, overexpression)
- DAG1 (dystroglycan 1): PMID 27707967 (intacttissue, confocal, patchclamp, knockout)
- GPM6A (glycoprotein M6A): PMID 27793698 (cultneuron, confocal, overexpression)
- MECP2 (methyl-CpG binding protein 2): PMID 19442733 (intacttissue, confocal, knockout, rnai, overexpression)
- NCKAP1 (NCK associated protein 1): PMID 15385157 (intacttissue, confocal, knockout)
- NECTIN1 (nectin cell adhesion molecule 1): PMID 11827984 (cultneuron, confocal, antagonist)
- PTPRO (protein tyrosine phosphatase receptor type O): PMID 28871037 (cultneuron, confocal, patchclamp, rnai, overexpression)
- PTPRT (protein tyrosine phosphatase receptor type T): PMID 19816407 (cultneuron, confocal, patchclamp, rnai, overexpression)
- RIMS3 (regulating synaptic membrane exocytosis 3): PMID 23303958 (cultneuron, confocal, rnai)
- RIMS4 (regulating synaptic membrane exocytosis 4): PMID 23303958 (cultneuron, confocal, rnai)
- SEMA3A (semaphorin 3A): PMID 16540575 (cultneuron, confocal, overexpression)
- SEPTIN11 (septin 11): PMID 19380581 (cultneuron, confocal, rnai, overexpression)
- SLITRK1 (SLIT and NTRK like family member 1): PMID 27273464 (cultneuron, confocal, rnai, overexpression)
- SLITRK2 (SLIT and NTRK like family member 2): PMID 27273464 (cultneuron, confocal, overexpression)
- SLITRK4 (SLIT and NTRK like family member 4): PMID 23345436 (cultneuron, confocal, rnai, overexpression)
- SPARC (secreted protein acidic and cysteine rich): PMID 21788491 (cultneuron, confocal, antagonist, antibody)
- SPARCL1 (SPARC like 1): PMID 21788491 (cultneuron, confocal, antagonist, antibody)
- TUBA1A (tubulin alpha 1a): PMID 26658218 (intacttissue, confocal, patchclamp, knockout)
- TUBB (tubulin beta class I): PMID 24833723 (intacttissue, confocal, rnai, overexpression)
- VCP (valosin containing protein): PMID 22105171 (cultneuron, confocal, knockout, rnai, overexpression)
- WNT3A (Wnt family member 3A): PMID 18986540 (cultneuron, confocal, overexpression)
- WNT5A (Wnt family member 5A): PMID 18986540 (cultneuron, confocal, overexpression)

GO term: GO:0050807
